Organism: Homo sapiens
Source: Gene Ontology annotations
Aspect: molecular function
Evidence codes: IDA direct assay; IEA electronic annotation; IPI physical interaction

Genes annotated directly (4):
- ACVR1B (activin A receptor type 1B): enables, IPI with INHBA PMID:7890768
- ACVR2A (activin A receptor type 2A): enables, IEA
- IGSF1 (immunoglobulin superfamily member 1): enables, IDA PMID:11266516
- INHA: enables, IEA

GO term: inhibin binding
Binding to an inhibin monomer, any of the polypeptides that combine to form activin and inhibin dimers.
Identifier: GO:0034711
Synonyms: inhibin monomer binding
Parent terms: is a protein binding
